# NCI-H1581

Organism: Homo sapiens
Source: Harmonizome dataset COSMIC Cell Line Gene Mutation Profiles
Set type: cell line
Association: gene-cell line associations by mutation of gene in cell line
Measurement: gene mutation by data aggregation

disease: large cell adenocarcinoma; non-small cell lung cancer (Cell Line Ontology, CLO_0008003)

Genes (373):
AAMP, ABCA13, ABCC12, ABCC3, ABCC8, ACBD5, ACMSD, ACOT7, ACOX1, ACTL6A, ACTRT2, ADAM29, ADAMTS12, ADAMTS20, ADGRB3, ADGRL3, AFAP1L2, AGGF1, AGT, AGXT2, ALKBH7, AMOTL2, AMPH, ANK2, ANKK1,
ANKLE2, ANKMY1, ANKRD13B, ANKRD20A20P, ANKRD35, AP2B1, APC, APLP2, APMAP, APOO, ARFGAP1, ARHGAP20, ARHGAP44, ARHGEF11, ARHGEF5, ARID1A, ARID2, ARPP21, ARSB, ASH1L, ASIC2, ATG2B, ATG7, ATP8A1, ATXN2L,
BAIAP3, BEND3, BOD1L1, BPIFC, BRD1, BRD10, C2CD3, CA3, CACNA1E, CALD1, CAPN13, CCDC146, CCDC22, CCDC82, CCT5, CDH20, CDK17, CDNF, CEP128, CFAP44, CFAP52, CFH, CHMP1A, CLEC16A, CLK2,
CNGA2, CNTN6, CNTNAP5, COBLL1, COIL, COL18A1, COL20A1, COL4A4, COL9A1, CPSF1, CPXM2, CRB1, CRYBG2, CSH2, CYP2C9, DCAF4L1, DCDC2, DCHS2, DCSTAMP, DDX1, DEPDC5, DHX32, DIP2C, DLGAP4, DMXL1,
DNAAF1, DNAH7, DNAJA3, DSC2, DYSF, ELAPOR2, EML2, EP400, EPAS1, ERCC6, ERICH6, ERLIN2, ETV1, EXOC1, F5, FAM124B, FANCB, FANCM, FAT3, FAT4, FBN2, FBXO11, FKBP6, FLG2, FLRT1,
FN1, FNDC1, GAA, GABBR1, GABRB1, GALNT2, GARIN1A, GBA1, GIT2, GJA1, GLOD4, GLT8D2, GMIP, GPR37, GRIA2, H3C11, HCN4, HECW1, HELZ2, HEPHL1, HK2, HMGXB4, HS3ST1, HSP90AB1, HSPA6,
HTR5A, IFIH1, IGF2, IGSF10, IL17F, IL23R, INPP4B, ITGA11, ITGB3, IZUMO3, JADE1, JAG1, KANSL2, KDM4E, KIDINS220, KIF12, KIF1A, KIF6, KNG1, KPNA4, KRTAP10-10, LAMA1, LAPTM5, LATS2, LITAF,
LOC541473, LOXHD1, LRP2, LRRC31, LRRC55, LRRK2, LYRM1, MAMDC4, MAP2, MAPK8, MASP1, MC1R, MED13, MED13L, MED16, MED21, METTL3, MFN2, MICAL1, MLF1, MMRN1, MOXD1, MPDZ, MRE11, MRPL16,
MS4A4A, MTPAP, MUC4, MUC5AC, MUC5B, MYH15, MYH7B, MYT1L, NACA, NAT10, NCOA1, NCOA6, NOD1, NOS1, NR3C2, NRBP1, NRG3, NTNG1, NTSR2, NUDT13, NXPH1, OBSCN, ODF2L, OGDHL, OR2T1,
OR4A16, OR4C6, OR4N4, OR52B6, OR5T3, OR5W2, OR8U3, OTOG, PARP12, PCDH11Y, PCDHGA10, PCDHGA6, PCDHGA7, PCLO, PCNX3, PDE4DIP, PDLIM3, PER1, PER2, PGAP3, PICK1, PIGV, PIK3C2G, PIRT, PIWIL1,
PKD2L1, PKD2L2, PLEKHA6, PLEKHN1, PLPPR5, PNLIP, POC1B, POLI, POLQ, POLRMT, POTED, PPP6R2, PRAMEF2, PRDM6, PRKAA1, PRPF6, PRRC2B, PTDSS2, PTK2, PTPRH, PVRIG, PXDNL, RAC2, RAD51AP2, RAI2,
RASGEF1A, RDH14, REG1A, RELN, RIF1, RNF10, ROCK1, RPE, RREB1, RTN1, RWDD4, RYR2, SARDH, SCAF1, SCAPER, SCN2A, SDK1, SEC24B, SEMA3D, SEPTIN5, SETD3, SHB, SIGLEC11, SIVA1, SLC35B3,
SLC4A2, SLC4A3, SLC8A2, SLCO1B1, SLCO1B3, SMARCA4, SNRPN, SOCS5, SPATA6, SPTA1, STAB2, STARD8, STOX2, SUN5, SYT10, SYT11, TAB2, TANGO6, TBC1D15, TBC1D9, TBCD, TBX22, TCERG1L, TCHHL1, TENT5A,
THSD4, TIE1, TIPIN, TM4SF5, TMC3, TMEM131, TMPRSS11B, TNFRSF21, TNFRSF4, TNNI1, TP53, TRANK1, TRIM11, TRIM41, TRIM42, TRPM6, TRPS1, TSNAXIP1, TTC21B, TTC6, TTN, UBAP2, UBR1, UFSP1, USH2A,
USP10, USP31, USP32, USP41P, USP47, VAT1, VBP1, VPS8, WDR41, WDR7, WNT2B, XKR4, YWHAQ, ZMIZ1, ZNF217, ZNF229, ZNF33A, ZNF496, ZNF497, ZNF532, ZNF671, ZNRD2, ZP3
